Organism: Homo sapiens
Source: miEAA, GO Annotations indirect mature

microRNAs (1):
- hsa-miR-183-5p

microRNA set: complement component C3b receptor activity (GO:0004877)
